calcium:proton antiporter activity
Rattus norvegicus, Gene Ontology annotations

Enables the transfer of a solute or solutes from one side of a membrane to the other according to the reaction: Ca2+(in) + H+(out) = Ca2+(out) + H+(in).

Identifier: GO:0015369
Synonyms: calcium:hydrogen antiporter activity
Parent terms: is a calcium:monoatomic cation antiporter activity; is a metal cation:proton antiporter activity
Aspect: molecular function
Evidence codes: IBA biological aspect of ancestor; IEA electronic annotation; ISO sequence orthology; ISS sequence or structural similarity

Genes annotated directly (2):
- Letm1 (leucine zipper and EF-hand containing transmembrane protein 1): enables, ISS; IBA; IEA; ISO
- Ghitm (growth hormone inducible transmembrane protein): enables, ISS; ISO
